Gene set: compulsive
Species: Homo sapiens
Database: Harmonizome dataset GeneRIF Biological Term Annotations
Set type: biological term
Association: gene-biological term associations from literature-supported statements describing functions of genes
Measurement: association by literature curation

Genes (15):
COMT, CYP19A1, DLGAP3, DRD3, DRD4, GAD2, HTR1B, IL2, IL6, PKM, SLC1A1, SLC6A4, SOD2, TNF, UCP2
